Organism: Sus scrofa
Source: Gene Ontology annotations
Aspect: biological process
Evidence codes: IEA electronic annotation

Genes annotated directly (3):
- OSBPL10 (oxysterol binding protein like 10): involved in, IEA
- OSBPL11 (oxysterol binding protein like 11): involved in, IEA
- OSBPL9 (oxysterol binding protein like 9): involved in, IEA

GO term: phospholipid transfer to membrane
The transfer of a phospholipid from its site of synthesis to the plasma membrane.
Identifier: GO:0006649
Parent terms: is a phospholipid transport; part of membrane organization
